pancreatic ductal adenocarcinoma
Danio rerio, Alliance of Genome Resources disease annotations

A pancreatic adenocarcinoma that derives from pancreatic duct cells.

Identifier: DOID:3498
Synonyms: ductal adenocarcinoma of the pancreas; pancreatic tubular adenocarcinoma; PDAC
Parent terms: is a pancreatic ductal carcinoma; is a pancreatic adenocarcinoma
Child terms with annotated genes: pancreatic adenosquamous carcinoma (1)
Evidence codes: IEA electronic annotation

Associated genes (52):
- agr2 (anterior gradient 2): marker via orthology, IEA based on AGR2 (Hsa)
- akr7a3 (aldo-keto reductase family 7, member A3 (aflatoxin aldehyde reductase)): marker via orthology, IEA based on AKR7A2 (Hsa)
- calr (calreticulin): implicated via orthology, IEA based on CALR (Hsa)
- calr3a (calreticulin 3a): implicated via orthology, IEA based on CALR (Hsa)
- ccnd1 (cyclin D1): implicated via orthology, IEA based on CCND1 (Hsa) | marker via orthology, IEA based on CCND1 (Hsa)
- ccne1 (cyclin E1): implicated via orthology, IEA based on CycE (Dme)
- ccne2 (cyclin E2): implicated via orthology, IEA based on CycE (Dme)
- cd59a (CD59 molecule (CD59 blood group) a): marker via orthology, IEA based on CD59 (Hsa)
- cd59b (CD59 molecule (CD59 blood group) b): marker via orthology, IEA based on CD59 (Hsa)
- cdk4 (cyclin dependent kinase 4): marker via orthology, IEA based on CDK4 (Hsa)
- cfhl5 (complement factor H like 5): marker via orthology, IEA based on CFHR3 (Hsa)
- e2f1 (E2F transcription factor 1): marker via orthology, IEA based on E2F1 (Hsa) | implicated via orthology, IEA based on E2F1 (Hsa)
- eif5a (eukaryotic translation initiation factor 5A): implicated via orthology, IEA based on HYP2 (Sce)
- eif5a2 (eukaryotic translation initiation factor 5A2): implicated via orthology, IEA based on HYP2 (Sce)
- foxm1 (forkhead box M1): marker via orthology, IEA based on FOXM1 (Hsa)
- fubp1 (far upstream element binding protein 1): marker via orthology, IEA based on FUBP1 (Hsa)
- glipr2 (GLI pathogenesis related 2): marker via orthology, IEA based on GLIPR2 (Hsa)
- glipr2l (GLI pathogenesis-related 2, like): marker via orthology, IEA based on GLIPR2 (Hsa)
- got1 (glutamic-oxaloacetic transaminase 1, soluble): implicated via orthology, IEA based on GOT1 (Hsa)
- hrasa (HRas proto-oncogene, GTPase a): implicated via orthology, IEA based on Ras85D (Dme)
- hrasb (HRas proto-oncogene, GTPase b): implicated via orthology, IEA based on Ras85D (Dme)
- hspa8 (heat shock protein 8): marker via orthology, IEA based on HSPA8 (Hsa)
- ly97.2 (lymphocyte antigen 97, tandem duplicate 2): marker via orthology, IEA based on CD59 (Hsa)
- nras (NRAS proto-oncogene, GTPase): implicated via orthology, IEA based on Ras85D (Dme)
- pik3cg (phosphatidylinositol-4,5-bisphosphate 3-kinase, catalytic subunit gamma): marker via orthology, IEA based on PIK3CG (Hsa)
- pik3r2 (phosphoinositide-3-kinase, regulatory subunit 2 (beta)): implicated via orthology, IEA based on PIK3R2 (Hsa)
- pld1a (phospholipase D1a): marker via orthology, IEA based on PLD1 (Hsa)
- pld1b (phospholipase D1b): marker via orthology, IEA based on PLD1 (Hsa)
- ptprb (protein tyrosine phosphatase receptor type b): marker via orthology, IEA based on PTPRB (Hsa)
- ptprbl (protein tyrosine phosphatase receptor type B, like): marker via orthology, IEA based on PTPRB (Hsa)
- ptprma (protein tyrosine phosphatase receptor type Ma): marker via orthology, IEA based on PTPRM (Hsa)
- ptprmb (protein tyrosine phosphatase receptor type Mb): marker via orthology, IEA based on PTPRM (Hsa)
- rac1a (Rac family small GTPase 1a): marker via orthology, IEA based on RAC1 (Hsa)
- rac1b (Rac family small GTPase 1b): marker via orthology, IEA based on RAC1 (Hsa)
- ralaa (RAS like proto-oncogene Aa): marker via orthology, IEA based on RALA (Hsa)
- ralab (RAS like proto-oncogene Ab): marker via orthology, IEA based on RALA (Hsa)
- smad10a (SMAD family member 10a): implicated via orthology, IEA based on Med (Dme)
- smad10b (SMAD family member 10b): implicated via orthology, IEA based on Med (Dme)
- smad2 (SMAD family member 2): marker via orthology, IEA based on SMAD2 (Hsa)
- smad4a (SMAD family member 4a): implicated via orthology, IEA based on Med (Dme)
- smad4b (SMAD family member 4b): implicated via orthology, IEA based on Med (Dme)
- tgfb1a (transforming growth factor, beta 1a): marker via orthology, IEA based on TGFB1 (Hsa)
- tgfb1b (transforming growth factor, beta 1b): marker via orthology, IEA based on TGFB1 (Hsa)
- tgfb2 (transforming growth factor, beta 2): marker via orthology, IEA based on TGFB2 (Hsa)
- tgfb3 (transforming growth factor, beta 3): marker via orthology, IEA based on TGFB3 (Hsa)
- tgfbr1a (transforming growth factor, beta receptor 1 a): implicated via orthology, IEA based on TGFBR1 (Hsa)
- tgfbr1b (transforming growth factor, beta receptor 1 b): implicated via orthology, IEA based on TGFBR1 (Hsa)
- tp53 (tumor protein p53): implicated via orthology, IEA based on p53 (Dme)
- tp63 (tumor protein p63): implicated via orthology, IEA based on p53 (Dme)
- tp73 (tumor protein p73): implicated via orthology, IEA based on p53 (Dme)
- vegfd (vascular endothelial growth factor D): marker via orthology, IEA based on VEGFD (Hsa)
- zgc:55558 (zgc:55558): implicated via orthology, IEA based on Ras85D (Dme)
